# hcn1

Organism: Homo sapiens
Source: Harmonizome dataset GeneRIF Biological Term Annotations
Set type: biological term
Association: gene-biological term associations from literature-supported statements describing functions of genes
Measurement: association by literature curation

hyperpolarization activated cyclic nucleotide gated potassium channel 1. The membrane protein encoded by this gene is a hyperpolarization-activated cation channel that contributes to the native pacemaker currents in heart and neurons. The encoded protein can homodimerize or heterodimerize with other pore-forming subunits to form a potassium channel. This channel may act as a receptor for sour tastes. [provided by RefSeq, Oct 2011] (NCBI Entrez Gene Database, 348980)

Genes (6):
- HCN1 (hyperpolarization activated cyclic nucleotide gated potassium channel 1)
- HCN2 (hyperpolarization activated cyclic nucleotide gated potassium and sodium channel 2)
- HCN3 (hyperpolarization activated cyclic nucleotide gated potassium channel 3)
- HCN4 (hyperpolarization activated cyclic nucleotide gated potassium channel 4)
- NEDD4L (NEDD4 like E3 ubiquitin protein ligase)
- PEX5L (peroxisomal biogenesis factor 5 like)
